Plasma cell, Prostate, Prostate Cancer
Homo sapiens, CellMarker 2.0

Cell Ontology: CL:0000786
Papers: Plasma tumour DNA as an early indicator of treatment response in metastatic castration-resistant prostate cancer. British journal of cancer 2020 (PMID 32669676) | Plasma cell are enriched in localized prostate cancer in Black men and are associated with improved outcomes. Nature communications 2021 (PMID 33568675)
Tissue: Prostate
Condition: Prostate Cancer

Marker genes (3):
- ADT: experiment (PMID 32669676)
- SDC1 (syndecan 1): reported as CD138; experiment (PMID 33568675)
- syndecan-1: experiment (PMID 33568675)
